RBSN (rabenosyn, RAB effector)
Homo sapiens, ChEA3 tissue library, all tissues

Content: genes co-expressed with the factor in samples of this tissue

Co-expressed genes (300):
ZNF554, ASTN1, GGT2P, SRGAP3, STOX2, SCN3B, MAP2, PIP4K2B, CACNB4, TTC3, GPATCH8, CDKL5, ZNF556, APC, NCAM1, NBEA, ZBTB8A, MYT1L, SYT11, RNF139, ZBTB8B, CLASP2, RUFY2, HECW1, TBC1D8B,
PCDHA9, KDM5B, RP11-19G24.2, ANKRD36, MCF2L2, RNF112, TCF23, MGAT4C, NOVA1, DOK6, RPS6KA5, SBF2, AGO3, ADGRB3, MAP1B, KPNA5, ZNF8, SCD5, POU6F1, FEZ1, KIF1B, POU3F3, ATCAY, ZNF382, FXYD6,
DAB1, POLN, KMT2E, CCDC171, MYEF2, NPAP1, NOL4L, ODR4, AS3MT, ZNF445, RBM28, ATAT1, RP11-393I2.2, MAST1, LRIG2, PNISR, SEC14L6, PGAP1, ARHGAP21, RUFY3, GRIA2, TSLIG3C, NRXN3, WSB1, AP4S1,
CTNND2, CTNNA2, GNAO1, ARMH4, RILPL1, AKAP9, NFASC, RPS6KL1, RP13-1056D16.2, DRAXIN, KIF3A, FAM228B, KNCN, ZNF197, KALRN, FAM177A1, NKTR, PEX26, ARNT2, ZNF471, GPR137C, ZNF891, MAGED4B, ZNF793, RPAP2,
RUNX1T1, SLC35E3, PNMA2, RP5-1041C10.3, PCDHA4, PCDHB18P, ANK2, ZNF264, TMEM213, NPAS3, GALR1, ZNF354C, FNBP1P1, ABAT, ZBTB20, FAXC, RP3-403A15.5, DCLK2, RNFT2, RANBP17, INTU, ADAMTSL3, TUBA1A, RPGRIP1L, DIP2C,
OPA3, DMAC2L, PACRGL, ZNF621, ZNF587, BRINP3, MPPED2, GPM6B, RP11-307A17.2, ZNF468, FZD3, C12orf76, INSYN1, ACSL6, ZNF714, CTD-3105H18.18, NRXN1, RP1-27O5.3, OLA1P3, FAM110B, ZNF677, CTC-281F24.3, CDH7, RP5-1000K24.2, ZFP1,
ATP6V0A1, BCAS4, TMEM192, SCN1A, RNF180, CRX, RP11-382A20.3, SEPTIN3, TMPRSS11GP, FUT9, SOX11, WDR47, TNKS, TUBB2B, RP11-455G16.1, RP11-586D19.1, DPF1, RBM6, INPP5B, MAGI1, ZNF470, PAK3, ADAMTS7P4, PRB2, TCEAL2,
DENND2A, HINFP, SCAND2P, CATSPERG, FBXL20, ADGRD2, APBA2, C2orf81, ZNF260, RP11-1217F2.1, AFG2A, RBM48, SPRED3, GTF2IP1, NCKAP5, DNAAF9, MAPT, NF1, GABRG3, TRIM27, ABI2, TIAM2, USP33, C3orf70, TTLL7,
DPYSL5, GNRHR2, GABPB2, AL365202.1, FAM227A, TCAF2P1, SPINK9, HTN1, DTWD2, ZNF713, CREB5, CFAP97D1, UBXN2A, RP11-258C19.4, SPAG9, KCNA7, FN3K, NTRK3, GABBR1, MAGI2, CTD-2027I19.2, CHDH, CYSLTR1, B3GAT1, RP3-461F17.1,
ZNF605, MGC2752, EMSY, RP3-509I19.1, PRLHR, PTBP2, EPB41L4A, YIPF4, PNMA8A, CCDC30, CEP97, ZNF716, ZNF674, CEP170, PGM2L1, METTL21A, GPR173, RO60, SLCO1A2, PPP1R9A, YWHAQP5, NMNAT2, TUBB2A, TMOD2, ZNF675,
MBD5, SLC9A4, PDE6A, IZUMO2, ZNF772, CRMP1, GRID1, CCDC88A, HSDL1, GTF2IRD1, SRCIN1, ZNF519, ZKSCAN1, MPDZ, LSAMP, SLC4A8, GRIA1, IRGQ, PGM5P2, SNTG1, HACD3, METTL6, RBFOX2, GTF2IP7, COQ6,
POU3F4, LHFPL5, ASPA, TRIM73, MVB12B, ARHGEF9, MIPOL1, CH17-140K24.8, LRCH3, DNAJC18, TMEM45A, FAM153CP, ZNF419, ZYG11A, NKAIN3, NDUFS1, CNTNAP3B, DISP2, KIDINS220, TNRC6B, RP1-290F12.3, USHBP1, DYNAP, SCAI, RP11-153M7.3
